resistance to 5-azacytidine
Schizosaccharomyces pombe, PomBase single-locus phenotype annotations

An increased chemical resistance phenotype observed in the vegetative growth phase of the life cycle in which cells grow in the presence of a higher concentration of 5-azacytidine than normal.

Identifier: FYPO:0000065
Synonyms: resistance to 5-azacytidine during vegetative growth; resistant to 5-azacytidine
Parent terms: is a increased resistance to chemical during vegetative growth

Genes whose perturbation gives this phenotype (1):
- azr1 (type 2C protein phosphatase Azr1): azr1+ (wild_type, Overexpression, cell growth assay) PMID:9153756
